Compound: Prochloraz
Species: Homo sapiens
Database: DSigDB
Evidence: PubChem bioassay activity

Targets (7):
- PPARG (peroxisome proliferator activated receptor gamma): Potency 44.6684 uM
- NR3C1 (nuclear receptor subfamily 3 group C member 1)
- AHR (aryl hydrocarbon receptor): AhR Potency (uM) 1.36854 uM; AhR Potency (uM) 1.8286 uM; Potency 2.2154 uM; Potency 2.4337 uM
- AR (androgen receptor): Potency 22.3389 uM; Potency 44.6684 uM; AR Potency (uM) 58.9456 uM; AR Potency (uM) 68.5896 uM
- ESR1 (estrogen receptor 1): Potency 61.1306 uM; ER Potency (uM) 61.1306 uM
- CYP19A1 (cytochrome P450 family 19 subfamily A member 1): Potency 0.9689 uM; Potency 1.5684 uM
- NFE2L2 (NFE2 like bZIP transcription factor 2): Ratio Potency (uM) 6.24384 uM; Ratio Potency (uM) 11.5149 uM; Potency 30.6379 uM; Potency 48.5577 uM
